pituitary gland development
Mus musculus, Gene Ontology annotations

The progression of the pituitary gland over time from its initial formation until its mature state. The pituitary gland is an endocrine gland that secretes hormones that regulate many other glands.

Identifier: GO:0021983
Parent terms: is a gland development; part of diencephalon development; part of endocrine system development
Child terms with annotated genes: adenohypophysis development (14); neurohypophysis development (2); hypophysis morphogenesis (3)
Aspect: biological process
Evidence codes: IBA biological aspect of ancestor; IEA electronic annotation; IGI genetic interaction; IMP mutant phenotype; ISO sequence orthology; ISS sequence or structural similarity

Genes annotated directly (25):
- Pou1f1 (POU domain, class 1, transcription factor 1): acts upstream of or within, IMP (results in development of pituitary gland) PMID:16556738
- Pitx1 (paired-like homeodomain transcription factor 1): acts upstream of or within, IMP PMID:10049363
- Isl1 (ISL1 transcription factor, LIM/homeodomain): acts upstream of or within, IMP (results in development of Rathke's pouch) PMID:9806931
- Rbpj (recombination signal binding protein for immunoglobulin kappa J region): acts upstream of or within, IMP (results in development of adenohypophysis) PMID:17015435
- Tcf7l2 (transcription factor 7 like 2, T cell specific, HMG box): acts upstream of or within, IMP (results in development of Rathke's pouch) PMID:17919533
- Sox3 (SRY (sex determining region Y)-box 3): involved in, IMP PMID:14981518
- Lhx3 (LIM homeobox protein 3): acts upstream of or within, IMP (results in development of Rathke's pouch) PMID:18037398
- Nkx2-1 (NK2 homeobox 1): acts upstream of or within, IMP (results in development of Rathke's pouch) PMID:9806931; IMP (results in development of infundibular recess of 3rd ventricle) PMID:9806931
- Hesx1 (homeobox gene expressed in ES cells): acts upstream of or within, IMP PMID:11731482; IGI with Six3 (has input Six3) PMID:18775421; IMP PMID:19093031; IMP PMID:20181723; 1 more | involved in, ISS; IBA; IEA; ISO
- Gli2 (GLI-Kruppel family member GLI2): acts upstream of or within, IGI with Gli1 (results in development of future neurohypophysis) PMID:10725236
- Bmp4 (bone morphogenetic protein 4): acts upstream of or within, IMP (results in development of Rathke's pouch) PMID:9806931 | involved in, IEA
- Nog (noggin): acts upstream of or within, IMP PMID:17359964
- Gli1 (GLI-Kruppel family member GLI1): acts upstream of or within, IGI with Gli2 (results in development of future neurohypophysis) PMID:10725236
- Prop1 (paired like homeodomain factor 1): acts upstream of or within, IMP PMID:11731482 | involved in, IEA
- Tbx19 (T-box 19): acts upstream of or within, IMP (results in development of future neurohypophysis) PMID:11447259
- Hes1 (hes family bHLH transcription factor 1): acts upstream of or within, IMP (results in development of adenohypophysis) PMID:17015435; IGI with Hes5 (results in development of future neurohypophysis) PMID:17426285; IMP (results in development of future neurohypophysis) PMID:17426285
- Fgf10 (fibroblast growth factor 10): acts upstream of or within, IMP (results in development of future neurohypophysis) PMID:11062007
- Hmga2 (high mobility group AT-hook 2): acts upstream of or within, IMP (results in development of pituitary gland) PMID:504232
- Gata2 (GATA binding protein 2): acts upstream of or within, IMP (results in development of pituitary gland) PMID:16543408
- Pitx2 (paired-like homeodomain transcription factor 2): acts upstream of or within, IMP (results in development of future neurohypophysis) PMID:10498698; IMP (results in development of future neurohypophysis) PMID:10499586
- Bmpr1a (bone morphogenetic protein receptor, type 1A): acts upstream of or within, IMP PMID:17359964
- Kdm1a (lysine (K)-specific demethylase 1A): acts upstream of or within, IMP (results in development of future neurohypophysis) PMID:17392792
- Six3 (sine oculis-related homeobox 3): acts upstream of or within, IGI with Hesx1 (has input Hesx1) PMID:18775421 | involved in, IMP PMID:18775421
- Creb1 (cAMP responsive element binding protein 1): acts upstream of or within, IMP (results in development of pituitary gland) PMID:16141355
- Pax6 (paired box 6): acts upstream of or within, IMP PMID:10588713

Genes annotated directly: involved in, IEA (4):
Inhbb, Aldh1a2, Bmp2, Sox2

Further genes annotated to more specific terms (12):
- Gsx1 (GS homeobox 1)
- Wnt5a (WNT family member 5A)
- Fgf2 (fibroblast growth factor 2)
- Fgf8 (fibroblast growth factor 8)
- Slc6a3 (solute carrier family 6 (neurotransmitter transporter, dopamine), member 3)
- Ghrhr (growth hormone releasing hormone receptor)
- Pou3f2 (POU domain, class 3, transcription factor 2)
- Drd2 (dopamine receptor D2)
- Wnt4 (WNT family member 4)
- Duox2 (dual oxidase 2)
- Ghrh (growth hormone releasing hormone)
- Otp (orthopedia homeobox)
